microRNA set: amyloid-beta binding (GO:0001540)
Species: Rattus norvegicus
Database: miEAA, GO Annotations indirect mature

microRNAs (8):
- rno-miR-144-3p
- rno-miR-344b-1-3p
- rno-miR-125a-5p
- rno-miR-200a-3p
- rno-miR-30e-5p
- rno-miR-455-5p
- rno-miR-181a-5p
- rno-miR-125a-3p
